chondrodysplasia-pseudohermaphroditism syndrome
Homo sapiens, Alliance of Genome Resources disease annotations

A syndrome characterized by the clinical features of 46,XY complete gonadal dysgenesis in association with severe dwarfism with generalized chondrodysplasia.

Identifier: DOID:0060644
Synonyms: chondrodysplasia-disorder of sex development syndrome; chondrodysplasia pseudohermaphrodism syndrome; HHAT-RELATED CONDITION; Nivelon-Nivelon-Mabille syndrome; NNMS; pseudohermaphrodism and chondrodysplasia
Parent terms: is a syndrome; is a osteochondrodysplasia; is a 46, XY Disorders of Sex Development
Evidence codes: IAGP association of genotype and phenotype; IEA electronic annotation

Associated genes (1):
- HHAT (hedgehog acyltransferase): implicated via orthology, IEA based on Hhat (Mmu) | implicated, IAGP
